Disease: coronary stenosis
Species: Caenorhabditis elegans
Database: Alliance of Genome Resources disease annotations
Description: Narrowing or constriction of a coronary artery.
Identifier: DOID:4248
Synonyms: coronary artery stenoses; coronary artery stenosis; coronary stenoses
Parent terms: is a coronary artery disease; is a Coronary Disease
Child terms with annotated genes: coronary restenosis (7)
Evidence codes: IEA electronic annotation

Associated genes (42):
- cyp-23A1 (CYtochrome P450 family): implicated via orthology, IEA based on CYP2R1 (Hsa)
- cyp-33A1 (CYtochrome P450 family): implicated via orthology, IEA based on CYP2R1 (Hsa)
- cyp-33B1 (CYtochrome P450 family): implicated via orthology, IEA based on CYP2R1 (Hsa)
- cyp-33C1 (CYtochrome P450 family): implicated via orthology, IEA based on CYP2R1 (Hsa)
- cyp-33C11 (CYtochrome P450 family): implicated via orthology, IEA based on CYP2R1 (Hsa)
- cyp-33C12 (CYtochrome P450 family): implicated via orthology, IEA based on CYP2R1 (Hsa)
- cyp-33C2 (CYtochrome P450 family): implicated via orthology, IEA based on CYP2R1 (Hsa)
- cyp-33C3 (CYtochrome P450 family): implicated via orthology, IEA based on CYP2R1 (Hsa)
- cyp-33C4 (CYtochrome P450 family): implicated via orthology, IEA based on CYP2R1 (Hsa)
- cyp-33C5 (CYtochrome P450 family): implicated via orthology, IEA based on CYP2R1 (Hsa)
- cyp-33C6 (CYtochrome P450 family): implicated via orthology, IEA based on CYP2R1 (Hsa)
- cyp-33C7 (CYtochrome P450 family): implicated via orthology, IEA based on CYP2R1 (Hsa)
- cyp-33C8 (CYtochrome P450 family): implicated via orthology, IEA based on CYP2R1 (Hsa)
- cyp-33C9 (CYtochrome P450 family): implicated via orthology, IEA based on CYP2R1 (Hsa)
- cyp-33D1 (CYtochrome P450 family): implicated via orthology, IEA based on CYP2R1 (Hsa)
- cyp-33D3 (CYtochrome P450 family): implicated via orthology, IEA based on CYP2R1 (Hsa)
- cyp-33E1 (CYtochrome P450 family): implicated via orthology, IEA based on CYP2R1 (Hsa)
- cyp-33E2 (CYtochrome P450 family): implicated via orthology, IEA based on CYP2R1 (Hsa)
- cyp-34A1 (CYtochrome P450 family): implicated via orthology, IEA based on CYP2R1 (Hsa)
- cyp-34A10 (CYtochrome P450 family): implicated via orthology, IEA based on CYP2R1 (Hsa)
- cyp-34A2 (CYtochrome P450 family): implicated via orthology, IEA based on CYP2R1 (Hsa)
- cyp-34A5 (CYtochrome P450 family): implicated via orthology, IEA based on CYP2R1 (Hsa)
- cyp-34A6 (CYtochrome P450 family): implicated via orthology, IEA based on CYP2R1 (Hsa)
- cyp-34A7 (CYtochrome P450 family): implicated via orthology, IEA based on CYP2R1 (Hsa)
- cyp-34A8 (CYtochrome P450 family): implicated via orthology, IEA based on CYP2R1 (Hsa)
- cyp-34A9 (CYtochrome P450 family): implicated via orthology, IEA based on CYP2R1 (Hsa)
- cyp-35A1 (CYtochrome P450 family): implicated via orthology, IEA based on CYP2R1 (Hsa)
- cyp-35A2 (CYtochrome P450 family): implicated via orthology, IEA based on CYP2R1 (Hsa)
- cyp-35A3 (CYtochrome P450 family): implicated via orthology, IEA based on CYP2R1 (Hsa)
- cyp-35A4 (CYtochrome P450 family): implicated via orthology, IEA based on CYP2R1 (Hsa)
- cyp-35A5 (CYtochrome P450 family): implicated via orthology, IEA based on CYP2R1 (Hsa)
- cyp-35B1 (CYtochrome P450 family): implicated via orthology, IEA based on CYP2R1 (Hsa)
- cyp-35B2 (CYtochrome P450 family): implicated via orthology, IEA based on CYP2R1 (Hsa)
- cyp-35B3 (CYtochrome P450 family): implicated via orthology, IEA based on CYP2R1 (Hsa)
- cyp-35C1 (CYtochrome P450 family): implicated via orthology, IEA based on CYP2R1 (Hsa)
- cyp-35D1 (putative cytochrome P450 cyp-35D1): implicated via orthology, IEA based on CYP2R1 (Hsa)
- cyp-36A1 (putative cytochrome P450 CYP36A1): implicated via orthology, IEA based on CYP2R1 (Hsa)
- dach-1 (CYtochrome P450 family): implicated via orthology, IEA based on CYP2R1 (Hsa)
- daf-2 (Insulin-like receptor subunit beta;Protein kinase domain-containing protein;receptor protein-tyrosine kinase): marker via orthology, IEA based on Igf1r (Rno)
- pat-2 (Integrin alpha pat-2): implicated via orthology, IEA based on Itgav (Rno)
- phac-1 (Phosphatase and actin regulator 2): implicated via orthology, IEA based on PHACTR1 (Hsa)
- tes-1 (uncharacterized protein): marker via orthology, IEA based on LMCD1 (Hsa)

Further genes annotated to more specific terms (7):
zmp-6, pat-3, ace-2, npr-8, ace-1, oaz-1, mpk-1
